lung
Homo sapiens, Harmonizome dataset GeneRIF Biological Term Annotations

One of the usually paired compound saccular thoracic organs that constitute the basic respiratory organ of air-breathing vertebrates. (BRENDA Tissue and Enzyme Source Ontology, BTO_0000763)

Set type: biological term
Association: gene-biological term associations from literature-supported statements describing functions of genes
Measurement: association by literature curation

Genes (2440):
TCF21, FCN2, IGHG1, MT-ND5, ADRB1, NAPSA, VAMP8, SUV39H1, DEFB1, MAPK9, HMGA2, UCP2, ADGRE5, CRYAB, CTDSPL, GSTCD, PAK4, MIR181A1, VDR, SLC40A1, PTH1R, IGFBP3, KLF5, RAC3, HBB,
CCL20, CRABP1, GSTP1, CYP2A6, ANG, MMP11, LMO4, LEP, PDYN, TEK, IRF3, HDAC5, GTSE1, CD5L, SLC44A2, PRRC2A, ICAM1, MIR17, AXL, MIR196A1, GTF2H2, IL15, CD24, NSD2, DERL1,
SOX2, PPP1CA, TMEFF2, RASGRF2, TF, SIRT3, SIX3, SELP, CDH3, CDKN1B, H4C6, HIF1A, TGFBR3, PBX2, HOPX, PDE4B, HYAL2, CARM1, MMP10, CCR1, MIR221, COL18A1, PPP1CC, ANO1, CGGBP1,
TNS1, TARS1, CDC25B, CCL8, ARID2, PHLPP2, MSI1, SUPT7L, SLC6A2, CCR8, RARA, MYO18B, CDK1, MIR592, RASSF5, NAT2, RING1, GLI3, IL33, SSX2, DACT1, TDP2, MEST, S100P, CCL11,
PLA2G2A, IL5, PON2, PTPA, UBR5, MIR222, CD44, ACVR1, PRKCI, ZMYND10, CDK2, MIRLET7A1, ABCC3, CBS, COL1A1, SRI, DPP3, GSTT1, SHH, CCDC148, PROX1, F2, MIR7-2, MAP2, EIF2S1,
ID1, MIR605, PRMT5, ALDH3A1, PRDM14, MIR542, LAMB3, TP53, PTX3, CHIA, CRK, PSMA4, KCNJ9, RHOB, ORAI3, CACNB4, FGFR3, TRIM33, NTRK1, DPP4, GSS, MIR16-1, FEN1, FXYD3, MIR146A,
BCAR1, PORCN, HSP90AA1, PYGB, MIR101-1, TDG, KCNJ5, TNFSF10, SNAI1, MCL1, WASF2, CASP10, TLR8, GSTM1, SCRIB, ICOS, VASH1, SCUBE3, EIF2AK2, CYP2A, MIR218-1, DLX5, NOD2, SHC1, MRTFA,
MYC, MIR125A, GSR, UGT1A1, G0S2, MIR378A, RAP1GDS1, USP8, CDC42, RRM2B, KIF14, TUBG1, MTDH, IWS1, HTATIP2, NEUROD1, ING4, CHRNA3, SAMSN1, COL23A1, BRAF, ABHD11, GSTM4, FHL1, SLCO6A1,
CCL2, SPRY2, MIR100, FANCA, SPOCK2, GINS3, APOE, COX4I2, PSMA1, VCAN, ARMC8, TRPV5, PIGR, RHOA, MCAM, NOX4, HPGD, FDFT1, SERPINB9, MME, DICER1, YWHAB, QKI, SERPINE1, GZMB,
TRIM28, EIF3A, GSN, COL10A1, ERCC5, MT3, PITX1, TPSD1, CTNND2, MIR25, TNS4, PARP1, E2F3, HDAC6, POLK, MED1, SGK1, PBK, RDH10, CST3, BIN1, PRPF19, CD276, CDH12, DVL1,
HBA1, DNAJA1, IDH1, TFF3, DESI2, USP25, JAM3, CCL3, ESR1, COL5A2, RTN4, TBX2, IL1RN, RELB, FBLN5, FYN, XPC, SUV39H2, PPM1D, IGFBP2, PINK1, SALL4, MIR181B1, LCLAT1, NOS3,
CTCFL, CXCL12, CAP1, ERCC6, KLK8, STIP1, MIR133A1, CAPG, C4B, MMP2, HSD17B1, CTNND1, SIK1, PGD, F2R, MAGEA4, BRF2, TP63, PER3, PADI4, MIR367, XIAP, PPP2R1A, PAWR, TNKS,
CMPK1, FHIT, FGF10, FOXC1, MIR152, CYP2C9, CFLAR, SNAI2, MCM2, CLDN6, NNAT, EIF4EBP3, PTGR1, DSP, CYP2C19, CCL18, SIPA1, AKT2, DNM2, CCNB2, CD3E, IL1A, CD63, L1CAM, MPO,
PHPT1, ARHGAP15, SOX18, HACE1, NLK, MIR548B, PLAAT4, FBXW7, MIR34C, GSTA4, RSF1, ASAH1, TFAP2B, KLF17, TIMM50, MIR7-1, FOLR1, C12orf42, LIG4, CCL24, MIR1254-1, NUPR1, MUC4, A2M, FGB,
PAK1, SRRM4, SLC16A1, SRSF1, KDM4C, CD83, DDR2, KCNJ3, KRT8, ERG, ZEB2, AHR, ITGB6, TRPV1, CRTC1, IL33R, BATF2, MIR20A, IL1R1, TYMP, PRKAA1, SASH1, HUS1, SH3PXD2A, SFTPC,
CSF1, IL13RA1, TAFAZZIN, PLA2G1B, BPIFA1, ST2, SIX1, SLC27A3, HSD11B1L, KNL1, MTA3, BMPR2, WNT4, INS, MAGEA3, NPR1, RNASE3, LRG1, HDAC1, ABCB1, SELE, PPIA, CACNA2D2, LAMP1, GANAB,
PIK3CB, ITGAE, MAP2K4, IL2RG, COX17, AKR1C3, EIF4B, TNFRSF25, BPIFB1, DAB2IP, RGS5, TFAP2A, MTOR, PTCH1, CFI, PRTN3, ANXA4, F7, KRT14, WNT7B, ATF6, MIR24-2, SLCO5A1, HOXA5, PRMT1,
G3BP1, GATA4, SPP1, FGFR1, CACYBP, PTPN13, ATP8B1, AXIN1, SCGB3A1, INTS6, HLA-A, LYPD6B, MIRLET7B, MIR26B, CRKL, WNT1, TNFSF8, CORO1B, TFAM, BECN1, RAPGEF1, NPM1, OPTN, CTSD, MACF1,
MIR195, TNFSF15, PAEP, KIT, PRDM16, ANXA2, RASSF1, ADCYAP1, IRAK3, WWTR1, MRE11, MAP3K14, CEBPA, E2F1, FOXD1, RET, MMP26, CES1, NUDT1, LARS1, NOS1, CLDN4, CHRM3, HSPBP1, CDH13,
SIN3A, DAPK1, BCL3, AHCYL2, SLC9A3, AHRR, EGR1, MCRS1, EPB41, GOLGA2, FZD8, PTGES2, LPL, MIR21, NFKB1, ABCC2, LAPTM4B, AMPH, MBD1, TNFAIP8, SERPINF1, PSMB9, PPP3CA, PTK2, IL7,
PLIN2, TBC1D7, MAGEA5P, TSLP, RALA, PIAS4, MGMT, RAP1A, MSRB2, GAB2, TRPV6, PRDX6, DDIT4, CRABP2, NT5C2, AKR1B10, TXN, THOC1, GNA15, NF2, PLG, RFC1, SRSF2, ELOVL6, MYLK,
IDO1, IL6, SH2B1, TNFRSF8, KIF18A, BIRC5, VEGFD, HSPA1B, MFSD2A, NOD1, MACC1, TAP2, EDNRB, EPHX1, ERCC4, HSPA9, GLI1, KLKB1, COL4A3, VEGFB, HOTAIR, MIR373, CYP1A2, CCNH, EDN1,
PDPN, METAP2, CYP27B1, INPP5D, BTG3, ADORA2A, DBI, TNFSF13B, CD200, RAF1, MIR502, AQP9, VHL, GADD45A, ALPL, SERPIND1, C5AR1, PPARD, FLOT2, GUCY2F, TRAF2, CHI3L1, GABRA3, PHLPP1, ADAM9,
NRP2, GGT7, THBS1, CEP55, LSP1, MIR625, RGCC, CABYR, RAD9A, ADGRG1, MIR137, SENP1, ASPH, ASCL1, UBE2C, FBN2, ESD, POLL, NQO1, CHRNB4, DDAH2, NME1, LIMK1, PLPP5, CRISPLD2,
ITGB4, FOXP1, ZNF746, SMAD6, EIF3E, NME9, BMP4, HK2, TBXAS1, H4C16, SYP, YAP1, MARCO, CYSLTR1, VMP1, P2RX7, YES1, CXCL11, MIR608, MMP14, RASSF2, SAXO1, HYAL3, IL4, VANGL2,
CSF2, MIR218-2, BRD7, SNAP47, KLK13, PTPN11, LATS1, SPOCK1, RXRA, DMBT1, GLI2, CACUL1, RPL39L, UBE2T, EIF4E, PAX9, IL6ST, CYP3A5, MIR429, MAD1L1, CASP6, IGFBP7, CCNE1, MSH2, PRSS33,
CDCA5, CBX3, ADAMDEC1, VASP, RPS3, MIR196A2, IL2RB, RIPK2, LYNX1, BRD2, LOXL2, ANTXR1, CDCP1, EEF1A2, BCL2L1, FRAT1, RRAD, VAMP2, STAT1, UACA, ASH1L, LTB4R, BMP7, LTA, SULT1A1,
GPR87, DELEC1, IL9, ARHGDIB, ADAM8, MIR200A, CLDN5, CUL2, THRB, CXCL2, SATB1, CTTN, IL17A, DSG3, MIR30C1, PIK3C2B, SIRT6, SMAD3, FASTK, MIR30A, CD93, DPYSL5, DAND5, NGB, LRP5,
GGT1, LEPR, PRKCE, PDCD6, CRIPTO, NGF, PTK2B, SCD, IGKC, ATG12, CASP5, NUTM1, DPYD, TP73, TOX3, INPPL1, ANGPT2, SLC1A5, HSP90B1, KISS1R, GABRB2, PLAAT3, CYP4Z1, LAIR1, RLN1,
BRK1, IL2, LRRC42, ING1, STRA6, BRMS1, PHACTR3, TRPV4, TRIM29, GALNT3, CD5, EIF4EBP1, IRF7, PIP, TLR7, INTS12, ALK, OPCML, PDCD1, PIEZO1, SOX4, TMEM100, IKBKE, RUNX2, TRB,
MIR381, MT1G, ETS1, TPSAB1, SPN, COL5A1, NCR3, AIMP1, KRT5, TSPAN14, NR2C2AP, GALNT14, PIAS3, THSD4, CBX5, IL27, ICAM3, IGF2BP1, CIP2A, LZTS1, TMEM97, ADAM10, TNFSF11, SCIN, MIR154,
DKK3, GSK3B, SAMHD1, ATP2A2, ELANE, RPS6KB2, CCR5, DMTF1, GREM1, NTSR1, TMPRSS11E, IGF2R, MIR365A, DDIT3, DVL2, CCL19, ADAM28, CRTC2, CIMIP1, PTGER4, CADM1, OGG1, FCN1, MAP3K20, CASS4,
KIF5B, NDRG2, JAK2, KLRK1, LGALS1, CRLF1, FUT6, KLK12, MMP17, PAX5, PTPRG, AXIN2, TNFRSF11B, PDGFB, ADIPOR1, NTRK3, CYLD, MAPRE1, MTA1, NPBWR1, SLIT2, AGR2, PTGES, WT1, TGM5,
MAP1LC3A, IKBKB, MKI67, PDF, ENO1, FLT3LG, CD99, FGA, COTL1, MSLN, CHRNB3, SDHB, MAGEA6, PCDH10, EPHB3, RAN, LEF1, NR1H2, GHRL, SERPINH1, ERBB4, VEGFC, POU3F2, WWP1, FOXA1,
SEC62, IGF2BP3, HSD11B1, CTSL, IGF1, TMSB15A, NPRL2, LDHB, MAP3K1, SSX3, KRT81, SAT1, PLAC1, WNT3A, PTK6, NOTCH3, SSTR3, HDAC10, HMGA1, RPSA, EPHA7, TUBB2A, MST1R, BRCA1, IL23A,
LBP, TLR2, PEBP1, FTMT, ADAM23, RRM2, VTCN1, HOXA1, ALOX15, CCL22, ING2, SSTR5, EHMT2, CMA1, TACSTD2, ITGAM, ZNF185, BIRC6, MMP13, VIM, RELA, AGK, ABL1, PDGFA, HDGF,
NRG1, SERPINB3, UGT1A, CCN1, PHF20, CDK5, MIR193B, MIR92B, YWHAG, TP53BP2, CDK7, SECISBP2L, CXCL9, AGTR2, IL17RA, MCC, LIN28B, MIR153-1, LGR5, CD151, MT-ND1, RPL22, INHBC, APOM, REN,
CCNA2, RBM39, DACT2, CDK6, MS4A2, PDE4C, MIR601, BIRC2, OXER1, MSN, KDR, MIR34A, IL3, DNMT1, CAMK2G, USP48, HSPA5, CDK5R1, AQP1, MIR328, TRPM8, MIR150, BDNF, CCNB1, ACKR1,
IL12B, GNA12, MIR122, CD55, MIR486-1, HTRA3, PIK3R3, PRKCD, SEMA3B, CDKN2A, TLR4, NOCT, FLCN, BCRP1, HSPB2, SOCS3, SACK1A, CASP2, HOXB9, PRKCA, IFIT3, SCNN1D, MMP7, TCTA, MAPK6,
TXNDC5, ADH1B, BCL11A, MET, MIR182, AKT3, CBLB, YWHAQ, SLC16A7, SAA1, NUMBL, MIR143, BMP1, DUSP19, BAX, CHRNA5, SLC2A1, DIRAS3, CALR, SIRT2, WNT2, BCL2L11, CCDC6, ITGB2, ITIH3,
HDAC3, MIR9-2, PEBP4, OPRM1, FXYD5, ADGRB3, IL17RC, USF2, KRAS, PJA2, IL4R, PPT2, PANX1, IL1B, PPARGC1A, RHOBTB2, TAC1, GATA2, CEACAM5, TLR9, TNFRSF10A, MBL2, ITGA5, KHSRP, HLA-G,
MIR130A, ABCC4, IKZF1, DCT, SIRT1, ERCC1, TWIST1, MT2A, SAA2, GAST, HRAS, CXCL13, GLRX, MMP9, CUL4A, XCL1, RBBP6, SIAH2, AVP, IFT38, ANGPT1, PGF, FUT3, PTRH2, PTGS2,
MIR34B, BMPER, CDX2, FOXA2, CAT, SSTR2, CTAG1B, RAB3C, MIF, C1QBP, PALS1, ROS1, RPS29, TSC2, NES, NPR3, B2M, FCGBP, PSAP, REV3L, CASP8, CD207, TRIB3, DNM1L, KAT2A,
SMAD4, BLVRA, PCNA, CEACAM1, DAB2, ALDH2, LDHA, MIR26A1, RGS17, HSD17B2, CTCF, SMG1, MAPKAPK2, ENG, AQP4, RPA1, BRINP1, SEPTIN9, HYAL1, PGRMC1, CYP1B1, ECT2, MADD, MIR126, CEP43,
SOD1, S100A8, ARID1A, MGAT5, BRCA2, HSPA2, RBP2, LRP1, HMOX1, UGT1A6, S100A7, MIR31, POSTN, SLC7A5, FURIN, TYROBP, NREP, KLF4, CYP2A13, DDR1, RASSF3, KDM1A, PROS1, CD22, P2RY12,
DOK2, EFNB3, ALDH1A3, VKORC1, ITPKA, IGF1R, PLK1, ALDH1A1, BNIP3, CCND2, SNX12, GTF2H1, EFEMP1, CCN6, TUG1, PLD1, KIR2DS5, GCLC, EIF6, HSPA4, YY1, KAT8, BTG2, BPTF, MARCKS,
SELENBP1, LIPG, EPHA2, CLDN7, SYNE1, PAK5, AMFR, TIMP3, TGFB3, GNAS, MIR205, CHRNA7, CNR2, EPHA3, EMP3, NOS2, RUNX3, PLAT, HADHA, ARG1, SCGB2A2, DRD2, SMARCA4, CDC6, NCF1,
FAS, MIG7, CRMP1, TGFBR2, PPARG, HLA-DRB5, NMU, MCM7, MCM4, TGFB1, HIF3A, S100A12, B3GAT1, MALAT1, FABP3, KPNA2, MYCL, RIGI, CHRNB1, HLA-DRB1, CAVIN1, CSTA, PRDX1, TREM2, DNAJB4,
TLR1, AQP3, MIR204, IGBP1, SPHK1, MPG, LGALS9, PRDM5, PDGFRB, NANOG, SULT1A3, TOP1, CYP26B1, PHF8, CD7, TGFBI, ID2, KLK10, ARHGAP35, AIMP2, ZBTB16, CYP1A1, IL6R, EGLN3, MICA,
CCL5, GHSR, PAX6, FLT4, CEBPG, HABP2, CYP2E1, NKX2-1, NOTCH1, SEZ6L, MIR92A2, FGF9, PRDM1, ERCC3, TOB1, STOM, CDH5, SLC15A2, STYK1, PPME1, ATM, FERMT2, KDM2A, IDE, JUN,
ETV4, SFN, PAX8, CAMP, PARD6B, TRAF6, MIR503, ZFP36, DUOX2, FGF2, WWP2, IL22, SRSF6, SP3, LHX6, GPC3, MAP4, OSM, RAB31, BRSK2, ABCA3, GLCE, TMPRSS13, OR51E1, MMD,
NTRK2, RBL2, ERBB2, MIR198, NOTCH2, SFTA2, CYP24A1, SLC5A8, HGF, HHAT, CCR6, TM4SF5, FASN, BCL2L14, MIR375, SNIP1, MIR148A, CCKBR, ODC1, H3-4, HIC1, FLNA, NRBP1, ESR2, MAP4K3,
FADD, TTR, SLC26A9, BMI1, C4BPA, MAP1LC3B, KDM4B, CLU, ABCE1, ATP7B, CAMKK1, SCGB3A2, MZB1, PI3, PARP2, ICAM2, PPP2R5E, CDKN2B, DOK4, TERF1, EZH2, ADAMTS13, ARL11, NTS, XAGE1B,
STK11IP, APOA1, PIK3CG, HADHAP1, MIR552, MIR185, TNC, LHX4, CTSS, PYGO2, MRC1, TCIM, AQP2, TNFRSF12A, TIMP2, SERPINA4, MERTK, SOD3, ITGA9, MIR133A2, ADGRF1, FTH1, CD8A, CALCA, JUND,
PIK3R6, AKR1C1, DSC3, MIR494, PRKCZ, SAG, CASP9, DKK1, RETN, BLM, MAPK7, CTNNB1, XRCC3, MBD4, KISS1, ARTN, BRD4, PRDX5, UMPS, BCL2L2, SPEF1, MIR214, IL18, MCPH1, IST1,
TBXT, FCGR2A, CHEK1, COP1, TYK2, JUP, SHOX2, CXCR1, FUT2, SSX4, EML4, AQP5, AICDA, S100A9, PSCA, NPPA, E2F4, API5, KLK1, SERBP1, IL12RB1, DEFA3, DUSP4, NRAS, THPO,
CD274, CHAT, MIR140, FOXJ3, DEK, MIR15A, IL10RA, GRHL1, DOK1, DIXDC1, ASPA, AIFM1, FANCD2, TLR3, SGTA, LOXL1, PPP1R13L, GAPDH, SOX1, MIRLET7A2, DISP1, S100A4, PMEPA1, CD14, UCHL1,
EWSR1, TJP1, ALCAM, HPGDS, TOM1, TKTL1, TOP2A, KIFC1, HMGB3, NDUFA13, ARMC3, DMP1, ARHGDIA, MIR495, PTPRJ, ITGA2, MIR517A, HAVCR2, AKAP12, ACTA2, DNMT3A, FOXO1, VCAM1, CCAT2, NNMT,
TK2, BAG6, SLPI, ADCYAP1R1, PLAUR, S100A2, HOXB7, PDCD6IP, CDH1, FLT1, NFKB2, EBAG9, ACKR3, OLIG2, MIR210, B3GNT8, MIR675, IFIH1, MIRLET7C, IBSP, HAMP, TP53AIP1, CDK5RAP3, FAP, GYPA,
KPNB1, ISG15, IL11, GJA1, CCR7, MTRR, EZR, BARD1, GDNF, NAT1, DUSP6, NTF3, SLC3A2, MIR142, FGFR2, TIMP1, WNT7A, DNMT3B, PCSK2, SCNN1A, P2RY6, FAM13A, MPL, BMP2, PYCARD,
LIPH, SLCO4A1, CAV1, PAPPA, IL12RB2, CD163, ADAM15, ATAD2, SETDB1, B4GALNT1, IL16, PCBP4, ADAM12, BHLHE40, EML2, TMEM209, EPHB6, XBP1, ADCY2, XDH, WFDC2, RCHY1, RECK, MIR98, FOXP3,
PSAT1, ADH1C, PTPRD, SMPD2, STIM1, LMO3, PTGER1, ADM, POLD4, C3, OPA1, CMTM7, FSCN1, SYCP3, TOX4, F3, CXCL17, SFTPB, MYD88, PLCB1, ZBTB7A, MUC5AC, GSTA2, ZYX, VWF,
AREG, CDK2AP1, ARRB1, TNK2, ACTN4, RUNX1T1, TRPC3, DEFB103B, LAMC2, PRKCB, TGM1, PIM1, SERPINC1, GSTM2, IL7R, TNFRSF9, WNT5A, ROCK2, TLR5, ADAM33, LTBP2, RHOC, RACGAP1, SRC, SLC34A2,
CFTR, RARB, MIR620, GATA5, MAP3K8, APLN, CXCL1, EGFL7, AKT1, CCN2, ERGIC3, NCOR1, MIR29B1, SULF2, GPR19, SRF, NEWENTRY, NAPSB, YWHAE, ACKR2, CD34, CLPTM1L, CYBB, ANXA1, FANCL,
DLX4, ESPL1, PIK3CA, RNASEL, GPX1, MIR19B1, G6PD, NOB1, TNFRSF1B, TCF7L2, HNRNPA1, CHGA, F5, GATA6, VCP, TMEM26, RXRB, CREBBP, IGFBP5, ALOX5, EXO1, LHFPL1, RAD18, PTPRZ1, PLA2G10,
ADIPOQ, NKX2-8, NFE2L2, MIR30D, PPARGC1B, NR1H3, BAD, FGG, HTR4, EGFR, BTRC, IL2RA, EREG, MIR24-1, MIR27A, HLA-B, ABCC10, MIR200B, REPS1, RPS6KB1, S100A10, AURKA, MEN1, EIF5A, VPS4B,
CAVIN3, TERT, APIP, ACE, NBN, BID, DIO3, PROCR, IL17F, YWHAZ, TAGLN, TBXA2R, B4GALT1, SOX2-OT, CHUK, S100A6, DKK4, NSD3, TMTC3, IPO8, CEBPB, MIR186, CHRNA9, FGF19, CD3G,
CASP7, MAP3K9, NHERF2, POLR1G, MASP1, GLS, HSP90AB1, LIG1, EPO, TGFA, MIR107, PTGER2, MAPK8, GATA3, ID3, GPRC5A, LYPD3, CYP2F1, CKAP5, HNRNPC, MIR29C, KCNN4, FOXC2, CHKA, MMP12,
ABCG2, HSD11B2, PON1, CLDN3, SGPP1, SERPINA1, EPHB4, BAG1, INHBA, A1BG, CALCRL, ACVRL1, P2RY2, MAP3K11, SEMA3F, RASA1, FLOT1, GRPR, ILK, MVP, MIR183, EPOR, CTLA4, MMP19, PRDX3,
UGT8, MIR23A, ACP5, S1PR2, RPS3A, TBK1, FAAH, TPX2, PCLAF, APCS, MAGEA2, RAC1, CASP3, RHEB, PTGIS, KITLG, TRPA1, CLCN2, CT47A11, ADAM17, PGR, MIR29A, MIR149, CELSR1, ACLY,
F11R, SERPINB4, CCN5, CTSB, KEAP1, BIRC3, SPRY4, TNFRSF10B, CPSF4, DCK, SPMIP6, CYP4F3, SNCG, ALX1, NR3C1, CXCR6, RACK1, CCR2, ITGAX, CPB2, CCND3, TLCD3A, CTAG1A, ADH5, MAPKAP1,
NEIL2, SMARCA2, CDH11, KLK5, BTG1, DKC1, H6PD, HDAC4, TK1, CCR3, ESM1, LPAR1, AZU1, PIWIL1, BAG3, SDC4, LRP6, PRKN, HSPD1, HNF4A, PPP2CA, HORMAD2, CFH, FER, RIOX2,
KCNJ6, MDM2, PRKAA2, SELENOF, PDIA6, TMEM192, BHLHE41, HBEGF, PKM, PDCD4, HYKK, SMAD2, MIR192, NFATC2, ATG5, TNFSF13, EDNRA, BCL2, THEM4, LATS2, LGALS3BP, CXCL10, USP14, ELAVL4, HHIP,
PTGDS, CXCL14, NOX1, PPFIA1, RIC1, MIR206, SNRNP35, SFTPD, GRP, MT-ND4, PTTG1, FOS, MAP4K4, EYA4, FMR1, ABCC1, CARD8, NDRG1, CHRNA4, CKAP4, FGF7, CBL, CCL21, CD109, MAVS,
HDAC2, BAK1, ZEB1, CENPH, LUM, CDA, TRIM31, PLD2, CXADR, NKIRAS1, IQSEC1, RAPGEF3, GAS6, MUC5B, TNFRSF1A, LGALS4, NTN1, PRDX4, HP, XRCC4, MIR499A, ADAMTS1, TMPRSS4, ITGB8, MIR99A,
SLC39A8, TTF1, SST, CASP14, CHD5, CD209, CD4, NECTIN4, MACROH2A1, SHMT1, TAB1, MMP8, CCL26, MFAP4, ABCG1, ROCK1, PLAU, SOCS6, MIR449A, REST, CDCA8, PVR, DPPA2, NR4A2, CYP2D6,
SMAD7, FBN1, CUL1, SRPX, GLDC, CYP19A1, ITGB3, HNRNPA3P1, EGF, PLA2G4A, ADGRA2, SERPINE2, CENPA, CD82, FOSL1, CELF1, ACE2, TNFRSF13B, CSTF2, RAMP2, MIR138-1, CD40LG, BPI, RIN1, VSIG4,
MIR335, KMT5A, EIF3J, PTEN, MIR361, KLF6, RBM5, MAPK3, F12, PBRM1, CDKN1C, LTF, MIR223, SNTA1, GSTT2, FZD2, IL23R, TMSB4X, KRT7, ADAM19, MIR200C, NRXN1, RRM1, PRG1, SMAD5,
HERC5, ALOX5AP, NR0B1, MIRLET7G, AMBP, PML, MIR145, VIL1, ST8SIA1, MAGEC1, TOX2, AR, SEMA3A, EGLN2, CCN4, EIF4A2, IL10, CTSK, SLC22A2, SLC16A4, PHB1, SOX7, LAMA5, GPRASP1, GPX4,
ANPEP, MYLK2, IRF5, RDX, LTBP1, MIR22, MAPK1, MIR153-2, ITGAV, CREB1, C19orf48P, ZNF148, SKIC3, EYA2, TMSB10, NME2, SPOP, HMGB1, ANK3, PLA2G6, ATOH1, ZBTB33, ACOT8, STK11, MMP3,
TMEM205, ABCC8, CA12, FOXO3, TREML1, CHRNA1, S100B, DBH, C5, PTP4A2, RAB43, OIP5, PRKDC, TUSC1, ARF6, CD9, SOD2, DPYSL2, ANXA3, CXCL5, PROC, DUSP1, ERRFI1, EGLN1, PRR11,
ANGPTL1, ERVK-6, ELAVL1, OR10G2, PDE4A, TFRC, MACROH2A2, CXCR4, NHP2, TPM4, IREB2, ALDOA, IFRD1, HARS1, STAT3, MIR497, MAPK14, LCN2, SLC14A1, PDGFRA, HRH1, MGA, PTGFRN, GNA13, PCSK1,
DEFB109A, MASP2, MIR374A, EPB41L3, MAGEA10, CSTB, DCN, BAMBI, FGFR4, SLC38A8, CYP3A4, MUC16, LCK, SFTPA1, CD74, TUSC2, PDLIM7, CERS2, LPA, GLP1R, ATF4, SLC31A1, ERBB3, ETS2, CEACAM6,
MT1F, CCN3, RB1, ITGA3, LETM1, PTN, ROBO1, COL1A2, NEDD9, TIMP4, TRPM7, SPARC, MIR155, MIR27B, DBNL, MAP2K1, RHOD, UFL1, H19, MDK, FZD9, CXCR3, CD28, KIF5A, TUBB3,
USP17L9P, NFKBIZ, PTGS1, CD40, BCL2A1, MT1A, PRAME, APEX1, NUDT6, TNFRSF10C, NFKBIA, PAFAH1B1, CLOCK, HTRA1, SRXN1, ARG2, PLAGL2, FLI1, BIRC7, EPAS1, SP1, CA4, CYTH1, ITGB1, SERPINA3,
CLDN18, KIF11, KRT18, BTC, SLC29A1, DIABLO, MIR129-2, VEGFA, MAGEA1, XRCC5, DLEC1, ANKRD18A, IFNB1, CYP17A1, ENPP2, SCNN1B, COL3A1, SMAD1, MIR342, ATP2A3, SKP2, XRCC6, XRCC1, GBA1, SKIL,
EPHA4, EMX2, ACACA, ELAVL2, MIR663A, SLC2A13, RAMP3, CSMD1, DDT, LYN, RXRG, MIR23B, AZGP1, SNORA80E, ADORA2B, UTS2, IL13, CD59, PTPRO, MUTYH, S100A11, F10, NPPB, TRIB2, AGT,
CSF3, HLA-DQA1, PRDM2, YPEL4, IFNG, SLC19A1, PXN, ADRB2, RIPK3, TOX, IL19, EBPL, CHEK2, FOXM1, LHCGR, ELF1, NLRP3, DUOX1, HDAC9, PIK3R1, NUAK1, ATP7A, MIR134, MIR135B, MIR3940,
RETREG2, GHR, CCL17, ROR2, CHIT1, MIR511, GRM5, MSR1, JAK1, IER3IP1, DCD, SGPP2, MUC1, IL24, F2RL1, UBA7, USF1, SDC1, KLK7, CYGB, SRCIN1, FERMT1, TIAM1, TNFRSF11A, SFRP1,
CTNNBIP1, CSNK2A1, DVL3, MIR574, BTLA, CHRNA6, EMD, MIR7-3, ALX4, TREM1, PMAIP1, PDIA4, CD1D, MIR451A, PECAM1, HNRNPA2B1, PROM1, STAT6, KCNQ1, AURKB, IGF2, IL25, SIRT5, USP1, LGSN,
DOK3, AFF2, TBX21, NEK2, SEPTIN4, UGT2B17, MNAT1, EEF2, CSK, EP300, FOXF1, GCLM, XAF1, BSG, CCL28, IRAK2, MIR212, MB, DYRK2, TIGAR, ACACB, RASAL2, CDH2, SFTPA2, TFPI2,
GLRX3, ATOX1, MIR506, MUCL3, IQGAP1, DOCK4, GSTM3, CX3CR1, PDSS2, APC, TP53BP1, APOC3, NAMPT, CCND1, MMP1, TMPRSS2, POU5F1, PTPN6, WIF1, PTHLH, COMT, TNF, MYCN, NCAM1, LOX,
CLDN10, NFATC4, GOLM1, ERCC2, RAD51, PTP4A3, NSMAF, PRDX2, ITCH, KCNH1, PPP1R14A, TSC1, MIR203A, KLK11, SLC67A1, TFAP2C, ARHGEF11, RALB, OLIG1, FPGS, NUCB2, SLC28A1, ANP32A, TIRAP, MAD2L1,
MIR93, PARK7, TGFBR1, GLRX2, KRT19, ROMO1, POU2F1, MED19, IRF1, CXCL8, TXNRD1, MAP2K2, MED23, CXCR2, GJB2, LAT, JMJD6, IL32, NR4A1, NEDD4L, STX2, ITIH1, CA9, NCOA3, CDKN1A,
CHMP3, YBX1, DEFB4A, QTMAN, CNTN1, AGER, PCDHGB6, CIZ1, EPCAM, IFNAR2, ATF2, GRIN2B, PLPP3, GJB1, MIR199A1, TUBB, ENO2, STMN1, WWOX, MAX, MTAP, MRPL37, TERC, CHFR, SULF1,
MLH1, APLNR, HOXA9, CR1, PIN1, UBE2I, RNU2-1, KL, ATAD3A, CRP, GSTA1, ABRAXAS1, FN1, ABI3BP, ACIN1, HIP1, PITX2, TUBA1A, ALKBH3, SOX9, TUBG2, PPP1R13B, TYMS, GDF15, IQGAP3,
UBC, TGM2, SLC29A3, RNF13, LIMD1, CCRL2, CFL1, SUZ12, RALBP1, S1PR3, ACHE, CDK4, DLC1, RASSF8, MIR326, FRMD3, TIMELESS, GPC5, SERPINB5, HPSE, DEFA1, LYVE1, BAP1, FTL, SCGB1A1,
LGALS3, DLK1, CLDN1, HSPB1, KCNE4, SYK, MIR132, AHSG, FASLG, POLE, MTHFR, EHD1, XPA, THY1, XRN2
